Organism: Homo sapiens
Source: ChEA3, Enrichr query co-occurrence library
Content: the 300 genes that most often appear with the factor in gene lists submitted for enrichment analysis

Co-occurring genes (299):
EGR1, NCOA3, PDPK1, ZKSCAN1, LCOR, PIK3R1, ITM2C, ZNF91, FEM1C, CREBRF, SMIM29, SRCAP, ZNF292, PKN1, TRAF3, NIPBL, EFNA2, COLEC11, ZNF260, MELTF, HOOK3, DDR2, GPBP1, ANKRD12, ZNF480,
ZNF92, CTDSP2, FNBP1L, BRWD1, ZNF107, XRN1, UTRN, ZNF430, BBX, ZNF616, ZNF680, HOOK2, BHLHE40, NUFIP2, POLR1G, EPRS1, PIGU, KMT2C, KLHL24, ZNF227, CHD6, FZD9, ZNF160, ELF2, MLF2,
ADD3, PLPPR3, SGK3, MBNL1, ZNF638, FOXP1, ZNF350, ZNF146, PRKCSH, ZNF302, NR3C1, RSF1, GNPDA1, ZNF226, ZNF12, ATM, DDX21, ZNF845, ZNF43, ZBTB44, MAP3K1, ZNF253, ZNF254, LRIG1, PHF3,
SMG1, NRIP1, KMT5B, SLC38A1, ELK4, PMAIP1, ZNF708, ATOSA, ZNF420, ZNF701, INSIG1, RNF138, RSL24D1, BPTF, ARRDC3, RICTOR, ZNF138, CD55, NLRP6, CHD9, WSB1, HNRNPU, TGFBR3, VPS13C, SETD2,
HECA, ARID4B, DHX15, CREB1, POLR1B, ZNF184, ZNF765, AHCTF1, PXDN, TNPO1, CHD1, ZNF84, ZNF652, PHC3, ZBTB10, HLTF, HOOK1, NFAT5, ARID5B, JMY, ZNF33A, ZNF644, CD2AP, ZNF267, ZNF610,
KMT2E, CBX3, JMJD1C, MED13, TCF7L2, OGA, ZNF331, ZNF14, ZNF776, ZNF83, CFLAR, RPL28, HIF1A, CELSR1, MORC3, ESCO1, ZNF431, RGS2, BIRC3, SLTM, RNF19A, ZNF148, PRNP, ERRFI1, MTF2,
ZRANB1, MBD1, DDX6, ARHGAP42, CBFA2T2, SLC39A10, KDM5B, ZCCHC7, RBM33, ZFP62, VCAN, TXNIP, HERPUD1, TAF1D, SLFN5, LUC7L3, MAN2A1, MIB1, ZNF256, HHAT, BACH2, UGCG, UBN2, NOP53, TAOK1,
RNF125, ZNF566, ZNF121, RIGI, ZNF836, UPF2, ANKIB1, FRYL, KRCC1, ZFP90, RORA, SIRT1, SLC38A2, FKBP5, SMC3, CEP85L, RESF1, ZNF195, STK17B, RSBN1, ARRDC4, ATRX, TNRC6B, ZNF134, SERPINB8,
SINHCAF, OSER1, BAZ1A, ZNF700, ZNF529, SAMD9, PRKAB2, ATF7IP, MRPS7, TUT7, SCAF11, LETMD1, YPEL5, PCMTD1, USP8, RIT1, MRPS12, ZFP14, NPAT, UGP2, CARMIL1, ZEB1, TMEM181, PNRC1, JUN,
SMARCAD1, ITPR2, MEF2A, CHD2, IRF1, IFIT3, ZNF721, ZNF273, MCL1, N4BP2L2, FGFR1, RASA2, TOB1, RHOB, ZBTB20, ZNF551, LIFR, FOSL2, KAT6A, AURKB, TET1, CDC42SE2, ARID4A, SMAD5, DUSP5,
MDM4, FOXO1, FBXW7, PTPN12, NAMPT, FOS, RMI1, MATR3, IL6R, ZNF432, ZNF493, ZNF329, XPO1, CEP350, ABL2, MTHFD2, PCF11, UBE2Q2, CBLL1, GTPBP4, ABCB1, FAM13B, ZNF518A, ZNF136, RAB11FIP1,
SOCS3, PNISR, NR1D2, CCNB1IP1, KLF10, ZFP36L2, ZNF675, ZNF264, ZBTB21, SP100, CNOT6L, SERTAD1, SMARCA5, LONRF1, PCDHB16, ZBTB24, YPEL2, MBTD1, SP4, ATXN3, RPS23, FGD4, ANXA1, BTAF1

Transcription factor: ZNF766 (zinc finger protein 766)
